U-HO1
Homo sapiens, Enrichr library DepMap CRISPR GeneDependency CellLines 2023

Set type: genes whose CRISPR knockout reduces the fitness of a cancer cell line
Resource: https://depmap.org/

Genes (312):
AAAS, ACOT12, ADRM1, ADSS2, AK2, ALDH18A1, AQP7, ARHGEF5, ARPP19, ATF5, ATP1B3, ATXN2L, BARD1, BATF, BBLN, BLTP2, BMF, BRAP, BRCA1, BRCA2, C16orf86, C17orf58, C18ORF21, C1D, C9orf78,
CA5A, CAB39, CACNB3, CADM4, CAMLG, CASC3, CCDC12, CCNC, CCND2, CCNT1, CD2BP2, CDC25A, CDK6, CEP55, CFDP1, CHD8, CHTF8, CIRSR, CLCC1, CLEC18B, CNIH4, CNN2, CNOT2, CNPY2, COG4,
COX6B1, COXFA4, CRYGD, CSDE1, CSH2, CTAGE9, CUL2, CWC25, DAGLB, DDX19A, DIDO1, DLD, DLST, DROSHA, DUXA, E2F3, EED, EIF5AL1, EMC4, ENDOG, EP300, ESCO2, EZH2, FAAP20, FAF2,
FANCM, FBLIM1, FNDC10, FPGS, GALP, GART, GATA3, GATAD1, GLS, GMNN, GOLGA6B, GOLGA6D, GOLGA6L6, GOLGA8N, GOLGA8R, GON4L, GPATCH1, GTSE1, H2AC7, H2AC8, H2BC3, H3-4, H3C1, H3C11, H4C5,
HAPSTR1, HEATR3, HK2, HLA-C, HMGN1, HNRNPA2B1, HNRNPF, IFITM2, IKZF1, IL13RA1, IL4R, IMPDH2, INTS10, INTS13, INTS14, IPPK, IRF4, ISCA1, JAK1, JAZF1, JMJD6, JTB, KEAP1, KHSRP, KIF18B,
KLHL11, KRABD5, KRTAP10-1, KRTAP10-11, KRTAP10-9, KRTAP17-1, KRTAP4-3, KRTAP5-1, KRTAP5-3, LCE1B, LCE3A, LCE3C, LGALS9, LGALS9B, LIAS, LRRC37A2, LRRC37A3, LSM12, MAPKAP1, MARCHF6, MBTPS2, MDM2, MDM4, MEAF6, MED10,
MED19, MED7, MINDY2, MIX23, MKRN1, MLX, MRPL58, MRPS27, MT2A, MTHFD1, MUS81, MYBL2, MZT2A, NAF1, NAMPT, NASP, NBL1, NDUFA13, NFATC2IP, NFE2L3, NFKB2, NFKBIA, NFKBIE, NME2, NMNAT1,
NOSIP, NPEPPS, NSMCE1, NSMCE4A, NUP188, NUP58, NXT1, OR10C1, OR1D5, OR1E2, OR2M3, OR2V1, OR4C46, OR4D9, OR4K1, OR51I2, PARL, PC, PCNP, PDCD6, PDCD6IP, PDPR, PFAS, PHF12, PIAS1,
PIK3CD, PLG, PNISR, PNKP, POLR1G, POLR3D, POM121, POT1, PPM1D, PPP2R2A, PRAMEF20, PRCC, PRPF39, PRR22, PRRC2A, PSG8, PSMF1, PSTK, PTPN2, PYM1, RAB1A, RANBP1, RBIS, RBSN, RCOR1,
REEP4, REL, RER1, RFK, RGP1, RGPD4, RHOA, RHOF, RICTOR, RNF168, RNF41, SANBR, SDHAF2, SDHB, SEC24A, SEPTIN14, SFTA2, SLC20A1, SLC4A7, SLIRP, SLMAP, SLX4, SLX9, SNRNP48, SNRPA,
SOCS5, SPATA31A7, SRPK1, SSBP3, STAT6, STEEP1, SUCLA2, SUPT20H, SUZ12, TACC3, TADA1, TADA2B, TADA3, TAF13, TAF1D, TAF5L, TAF6L, TBC1D28, TCERG1, TEFM, TENT4B, TFAP4, TGFBRAP1, TMEM167A, TMEM230,
TMSB10, TOR2A, TOX4, TRIP6, TSPYL5, TUBG2, TXNRD1, UBB, UBE2F, UBE2G2, UQCRQ, USE1, USP17L10, USP17L13, USP18, UTP14A, VDAC2, VPS16, VPS45, VPS52, VPS53, VPS54, VPS8, WASHC2C, WDR48,
XAGE2, ZC3H13, ZFP36L2, ZFR, ZNF253, ZNF273, ZNF468, ZNF479, ZNF593, ZNF705B, ZNF91, ZNHIT1
